# WP_MULTIPLE_SCLEROSIS_MECHANISM_AND_THERAPIES

Organism: Homo sapiens
Source: MSigDB 2026.2.Hs, WikiPathways

Multiple sclerosis mechanism and therapies

Members (9):
- BTK (Bruton tyrosine kinase)
- CD52 (CD52 molecule)
- ITGA4 (integrin subunit alpha 4)
- ITGB1 (integrin subunit beta 1)
- MS4A1 (membrane spanning 4-domains A1)
- S1PR1 (sphingosine-1-phosphate receptor 1)
- S1PR3 (sphingosine-1-phosphate receptor 3)
- S1PR4 (sphingosine-1-phosphate receptor 4)
- S1PR5 (sphingosine-1-phosphate receptor 5)

Exact source: WP5540
